16284748-TableS3
Homo sapiens, Harmonizome dataset GeneSigDB Published Gene Signatures

Study: PMID:16284748
Link: http://genesigdb.org/genesigdb/signaturedetail.jsp?signatureId=16284748-TableS3
Set type: PubMedID
Association: gene-PubMedID associations by PubMedID of publication reporting gene signature
Measurement: association by data aggregation

Genes (13):
- CPT1B (carnitine palmitoyltransferase 1B)
- CSRP3 (cysteine and glycine rich protein 3)
- SLC35E1 (solute carrier family 35 member E1)
- THRSP (thyroid hormone responsive)
- HIPK2 (homeodomain interacting protein kinase 2)
- SLC25A20 (solute carrier family 25 member 20)
- MSS51 (MSS51 mitochondrial translational activator)
- KCTD13 (potassium channel tetramerization domain containing 13)
- SCD (stearoyl-CoA desaturase)
- MT2A (metallothionein 2A)
- MAP3K12 (mitogen-activated protein kinase kinase kinase 12)
- CKM (creatine kinase, M-type)
- TNNC1 (troponin C1, slow skeletal and cardiac type)
